Organism: Xenopus tropicalis
Source: Alliance of Genome Resources disease annotations
Evidence codes: IEA electronic annotation

Associated genes (5):
- cat (catalase, gene 1): marker via orthology, IEA based on CAT (Hsa)
- cat.2 (catalase, gene 2): marker via orthology, IEA based on CAT (Hsa)
- cat.3 (catalase, gene 3): marker via orthology, IEA based on CAT (Hsa)
- LOC100485927 (toll-like receptor 2 type-2): implicated via orthology, IEA based on TLR2 (Hsa)
- tlr2 (toll like receptor 2): implicated via orthology, IEA based on TLR2 (Hsa)

Disease: seborrheic dermatitis
A dermatitis that is an inflammatory skin condition resulting in flaky, white to yellowish scales on oily areas such as the scalp or inside the ear, which is caused due to a combination of an over production of skin oil and irritation from a yeast Malassezia furfur. The symptoms include itching, skin lesions and scales, redness, plaques and hair loss.
Identifier: DOID:8741
Synonyms: Dermatitis Seborrheica; Seborrhea; Seborrheic Dermatitides; Seborrhoeic dermatitis; Seborrhoeic eczema; skin seborrheic
Parent terms: is a dermatitis; is a Eczematous Skin Diseases; is a Papulosquamous Skin Diseases; is a sebaceous gland disease
